# negative regulation of oligodendrocyte apoptotic process (GO:1900142)

Organism: Rattus norvegicus
Source: miEAA, GO Annotations indirect mature

microRNAs (3):
rno-miR-1-3p, rno-miR-206-3p, rno-miR-320-3p
